Compound: METRIBOLONE
Species: Homo sapiens
Database: Probes & Drugs

Targets (6):
- PGR (progesterone receptor): inhibitor; cellular pActivity 9.31
- AR (androgen receptor): activator, agonist; biochemical pActivity 5.0; cellular pActivity 9.46
- KLK3 (kallikrein related peptidase 3): activator
- NR3C2 (nuclear receptor subfamily 3 group C member 2): cellular pActivity 9.27
- NR3C1 (nuclear receptor subfamily 3 group C member 1): cellular pActivity 8.02
- SHBG (sex hormone binding globulin): biochemical pActivity 8.43
